MGI Mammalian Phenotype 2017
Organism: Mus musculus
Source: Enrichr
Each entry lists genes associated with a phenotype.

## MP:0008471 abnormal spleen primary B follicle morphology
Genes: Tnfrsf13b, Cxcr5, Ifnb1, Map3k14, Nfkb2, Nkx2-3

## MP:0008473 abnormal spleen follicular dendritic cell network
Genes: Tradd, Ltb, Nfkb2

## MP:0008480 absent eye pigmentation
Genes: Oca2, Slc45a2, Mitf, Fuz

## MP:0008486 decreased muscle spindle number
Genes: Ngfr, Nrg1, Bace1

## MP:0008488 abnormal semicircular canal ampulla morphology
Genes: Jag1, Eya1, Lmo4, Tbx10, Pax2

## MP:0008493 alpha-synuclein inclusion body
Genes: Gigyf2, Gba1, Atp13a2, Vps35

## MP:0008503 abnormal spinal cord grey matter morphology
Genes: Hgs, C9orf72, Nefl, Pla2g6, Fbxo45

## MP:0008504 abnormal adrenal chromaffin cell morphology
Genes: Chgb, Egln3, Vamp2, Stx1b

## MP:0008509 disorganized retinal ganglion layer
Genes: Ccnd1, Ndp, Dscam, Large1

## MP:0008520 disorganized retinal outer plexiform layer
Genes: Gja10, Lrp5, Rorb, Cacna1f

## MP:0008523 absent lymph node germinal center
Genes: Irf4, Bcl6, Pou2af1, Tnf, Traf2, Nfkb2

## MP:0008524 increased plasmacytoid dendritic cell number
Genes: Ptprc, Arhgef1, Bcl3, Itgax, Itgam

## MP:0008526 decreased cranium width
Genes: Lmna, Tbx15, Mmp14, Sostdc1, Trim37, Eif4h, Raf1

## MP:0008530 abnormal rostral-caudal patterning of the somites
Genes: Ripply2, Lfng, Mesp2, Efnb2, Nog, Fn1, Psen1, Qki

## MP:0008532 decreased chemical nociceptive threshold
Genes: Gria2, Slc12a6, Gria1, Grin2a, Kcna1, Pitx3, Esr2

## MP:0008534 enlarged fourth ventricle
Genes: Tead1, Zfp423, Npas3, Fgfr2, L1cam, Mks1

## MP:0008538 decreased zigzag hair amount
Genes: Eda, Sox18, Tgm3

## MP:0008542 enlarged cervical lymph nodes
Genes: Prkch, Polb, C9orf72, Cdkn1a, Ikzf1

## MP:0008543 atrial fibrillation
Genes: Des, Pln, Fkbp1b, Ryr2, Ace, Scn5a, Cacna1d

## MP:0008552 abnormal circulating tumor necrosis factor level
Genes: Egr1, Sarm1, Lta, Mstn, Ticam1

## MP:0008556 abnormal tumor necrosis factor secretion
Genes: Nfkbib, Clec4n, Lbp, Map3k8, Birc3, Ier3

## MP:0008559 abnormal interferon-gamma secretion
Genes: Clec4d, Ptger1, Nfatc1, Fcer1g, Ifnar1

## MP:0008570 lipidosis
Genes: Phyh, Npc2, Acadl, Pex7, Abcg1, Chd2

## MP:0008571 abnormal synaptic bouton morphology
Genes: C1qa, Snph, Vapb, Mapt, Chp1, Pla2g6, Slc9a1, Ldlr

## MP:0008573 increased circulating interferon-alpha level
Genes: Usp21, Gpr183, Pik3cd

## MP:0008574 decreased circulating interferon-alpha level
Genes: Flt3, Ifnb1, Pacsin1, Cgas

## MP:0008575 increased circulating interferon-beta level
Genes: Usp21, Wwp2, Irf9

## MP:0008576 decreased circulating interferon-beta level
Genes: Dhx58, Peli1, Irf7, Cgas

## MP:0008579 abnormal Purkinje cell differentiation
Genes: Skor2, Gpr37l1, Nr1d1, Rora

## MP:0008580 photoreceptor inner segment degeneration
Genes: Bbs10, Bbs1, Bbs7, Asic3, Sdccag8

## MP:0008581 disorganized photoreceptor inner segment
Genes: Oat, Bbs1, Rp1, Arl6, Rho

## MP:0008583 absent photoreceptor inner segment
Genes: Clcn7, Arl6, Crx

## MP:0008594 decreased circulating interleukin-10 level
Genes: Myd88, Hdac6, Il10, Cd19, Mmp9

## MP:0008599 increased circulating interleukin-2 level
Genes: Il10, Mta2, Rnf128, Pip4k2c, Cd44

## MP:0008600 decreased circulating interleukin-2 level
Genes: Irf1, Nfkb1, Foxn1

## MP:0008609 decreased circulating interleukin-13 level
Genes: Il13, Gata1, Il2

## MP:0008618 decreased circulating interleukin-12 level
Genes: Trpm2, Il6, Flt3, Ifngr1, Npy1r

## MP:0008623 increased circulating interleukin-3 level
Genes: Irf1, Olfm4, Nlrp3, Trp53

## MP:0008626 increased circulating interleukin-5 level
Genes: Zfp35, Irf1, Il13ra1, Foxp3, Trp53

## MP:0008635 increased circulating interleukin-18 level
Genes: Krt1, Slc33a1, Il1r1, Casp12, Nlrp3

